Organism: Homo sapiens
Source: ChEA3, ARCHS4 co-expression library
Content: the 300 genes whose expression follows the factor's most closely across public RNA-seq samples

Co-expressed genes (300):
TRAF1, RNF19B, IL1B, SOCS3, CD274, PRPS1P2, ACOD1, FOSL2, PTGS2, PFKFB3, SLAMF7, NFKB2, DUSP5, IL1RN, ICAM1, SOD2, TNIP1, TNIP3, CCR5, ATP13A3, B4GALT5, EMILIN2, PPP1R15B, AMPD3, IL1A,
SRC, PIM3, TNF, TNFAIP2, PLAUR, GPR132, IL6, USP12, ZC3H12A, NIPAL4, MTF1, CD80, BACH1, EHD1, IL10RA, IL27, CD40, IFIH1, RAPGEF1, CXCL8, MCL1, SMCR8, SLC15A3, ZNRF2, ARHGAP31,
ABTB2, MSC, LILRB2, CTSZ, CSRNP1, IRAK2, BCL2A1, LAMP3, CD83, KDM7A, TRIM25, LACTB, INSIG1, ELF4, PPTC7, DRAM1, LCP2, IQGAP1, AHR, RNF144B, CD68, TNFAIP3, PTPN1, N4BP1, ARL5B,
ZNFX1, TRIP10, TICAM1, TFEC, GPR84, MAP3K8, NFKB1, IER3, PIK3R5, NUFIP2, RAB7B, FLVCR2, SIGLEC1, GBP1, IER5, ADAM17, ARHGEF11, TNFRSF1B, BHLHE40, MAN2B1, NFKBIZ, SLC43A2, SQOR, TNFAIP8, SGPP2,
LHFPL2, PURB, SLC39A8, LYN, SLC7A11, CD300E, JAK3, ZC3HAV1, CEBPB, BCL3, LILRB4, RSAD2, MYO9B, FNIP2, PELI1, ADORA2A, SAMSN1, CREG1, CCL17, SMAD7, ZC3H12C, ARHGEF2, IDO1, MAPKAPK2, WDR26,
SBNO2, SLC2A6, TIPARP, IL4I1, DDX60L, PILRA, GRAMD1A, LILRB1, AQP9, SERPINB2, EMP1, PLEK, CCR1, DENND5A, TNFSF9, IFIT3, KDM2A, SP1, GPR31, HELZ2, DOT1L, NAMPT, TLR4, NFKBIA, DNAJB14,
FPR3, PICALM, HLX, MX2, OGFRL1, STX11, KDM6B, CCL22, PTPRJ, RELB, ACSL1, SPSB1, CXCL3, ETS2, CFLAR, APOL6, NINJ1, UBE2Z, PATL1, OAS2, MAFG, NAMPTP1, GCH1, SLC6A6, NCF2,
CRLF2, EDEM1, NR4A3, PI4K2B, CPEB2, CMPK2, KYNU, IL12B, ATXN1L, PARP14, HLA-DRB1, IL15RA, NIBAN1, NFKBIE, PPIF, DUSP7, CD86, SLC30A1, ADGRE2, CTSS, PEBP1, SERPINB8, CCRL2, SLC43A3, GM2A,
NBN, RREB1, ZDHHC5, CYBB, IFFO2, LILRA3, PLA2G7, DHX58, HK2, MED13, EPSTI1, PIK3AP1, ADA2, DSE, MMP12, BIRC3, STAT5A, LAMP1, LIPN, CHMP4B, MYO1G, GNA13, RNF169, ITPRIPL2, SIRPA,
MED13L, PSAP, SUSD6, PTBP3, HLA-DRA, TRIP12, THBD, NRP2, ATP11B, TIFAB, NOTCH2, MYO1E, TP53BP2, CLEC5A, NLRP3, IFI30, CMTM6, PNRC1, EBI3, EP300, METRNL, IGHD1-1, IGHD1-14, IGHD1-20, IGHD1-26,
IGHD1-7, IGHD1OR15-1A, IGHD1OR15-1B, IGHD2-21, IGHD4-11, IGHD4-17, IGHD4-23, IGHD4-4, IGHD4OR15-4A, IGHD4OR15-4B, IGHD5-12, IGHD5-18, IGHD5-24, IGHD5-5, IGHD5OR15-5A, IGHD5OR15-5B, IGHD6-13, IGHD6-19, IGHD6-25, IGHD6-6, IGHD7-27, IGHVIII-22-2, TRBD1, TRDD1, TRDD2,
TRDD3, NMTRS-TGA3-1, TRIM60P10Y, KRTAP5-14P, IGHD3OR15-3A, IGHD3OR15-3B, HCAR2, TSPY21P, ELOCP4, HCK, TLR2, RAB35, YWHAEP2, STAT6, ELOCP13, MDFIC, SERTAD2, RP2, HIVEP1, EREG, PLEKHO2, CYP1B1, TSPY16P, IGHD2OR15-2A, IGHD2OR15-2B

Transcription factor: ETV3 (ETS variant transcription factor 3)
